GO term: peptide butyryltransferase activity
Species: Candida albicans SC5314
Database: Gene Ontology annotations
Description: Catalysis of the reaction: butyryl-CoA + lysine in peptide = CoA + N-butyryl-lysine-peptide.
Identifier: GO:0140065
Parent terms: is a acyltransferase activity, transferring groups other than amino-acyl groups
Aspect: molecular function
Evidence codes: IEA electronic annotation

Genes annotated directly (1):
- ESA1 (NuA4 histone acetyltransferase complex catalytic subunit): enables, IEA
